PMC2821954__F2
Homo sapiens, Harmonizome dataset PFOCR Pathway Figure Associations 2024

Portrayed here is a molecular pathway analysis of genes regulated in the mouse nucleus accumbens by a direct infusion of the HDAC inhibitor MS-275 after chronic social defeat stress (Pathway Figure Optical Character Recognition, )

Study: PMC2821954
Link: https://pfocr.wikipathways.org/figures/PMC2821954__F2.html
Set type: pathway
Association: protein-pathway associations extracted from figures in published literature
Measurement: association by literature curation

Genes (9):
- ADRA1A (adrenoceptor alpha 1A)
- EGFR (epidermal growth factor receptor)
- IFIT3 (interferon induced protein with tetratricopeptide repeats 3)
- JAK1 (Janus kinase 1)
- REST (RE1 silencing transcription factor)
- RGS3 (regulator of G protein signaling 3)
- RHO (rhodopsin)
- STAT2 (signal transducer and activator of transcription 2)
- TGFA (transforming growth factor alpha)
